# increased incidence of induced tumors

Organism: Rattus norvegicus
Source: Rat Genome Database, Mammalian Phenotype annotations

higher than normal frequency of tumor incidence induced by a carcinogen, mutagen or virus

Genes whose perturbation gives this phenotype (1):
- Rag2 (recombination activating 2): PMID:30206106

Identifier: MP:0002021
Synonyms: increased incidence of induced tumours
Parent terms: is a increased tumor incidence; is a abnormal incidence of induced tumors
